Organism: Mus musculus
Source: Gene Ontology annotations
Aspect: biological process
Evidence codes: IMP mutant phenotype

Genes annotated directly (1):
- Ikzf2 (IKAROS family zinc finger 2): involved in, IMP PMID:30464345

GO term: cochlear outer hair cell electromotile response
A rapid, force generating length change of an outer hair cell in response to electrical stimulation. This occurs naturally as during hearing where it serves a source of mechanical amplification.
Identifier: GO:0099129
Parent terms: is a actin-mediated cell contraction
